GO term: pantetheine-phosphate adenylyltransferase activity
Species: Bos taurus
Database: Gene Ontology annotations
Description: Catalysis of the reaction: ATP + pantetheine 4'-phosphate = 3'-dephospho-CoA + diphosphate.
Identifier: GO:0004595
Synonyms: ATP:pantetheine-phosphate adenylyltransferase activity; phosphopantetheine adenylyltransferase activity
Parent terms: is a adenylyltransferase activity
Aspect: molecular function
Evidence codes: IBA biological aspect of ancestor; IEA electronic annotation

Genes annotated directly (1):
- COASY (Coenzyme A synthase): enables, IEA; IBA
